Disease: Chromosome 9, trisomy
Species: Homo sapiens
Database: DisGeNET, all sources
UMLS: C0432411
Class: Disease or Syndrome

Score below 0.1, mostly text-mined (12):
- ABL1 (ABL proto-oncogene 1, non-receptor tyrosine kinase)
- CDKN2A (cyclin dependent kinase inhibitor 2A)
- GH1 (growth hormone 1)
- HOXA7 (homeobox A7)
- HOXB4 (homeobox B4)
- HOXB5 (homeobox B5)
- HOXC6 (homeobox C6)
- JAK2 (Janus kinase 2)
- MTTP (microsomal triglyceride transfer protein)
- TP53 (tumor protein p53)
- DERL1 (derlin 1)
- H3P10 (H3 histone pseudogene 10)
